# TCF23 (transcription factor 23)

Organism: Homo sapiens
Source: ChEA3 tissue library, hematopoietic
Content: genes co-expressed with the factor in samples of this tissue

Co-expressed genes (300):
MOGAT3, GGT6, SSTR2, NPFFR1, HAMP, SLC29A4, MYH7B, DRAXIN, DACT3, PIGR, PDE4C, CA6, ZNF843, SAMD5, MAS1, HAP1, SLC28A2, RP11-15G8.1, CA5A, AC073065.3, SULT2A1, FER1L4, TACC2, SYNPO2L, PLA2G4C,
CHST6, TSLIG3C, AC016712.1, ZNF382, P2RX5-TAX1BP3, YWHAQP5, GLB1L3, ADAM29, USHBP1, DENND2A, MOBP, POPDC1, CTRC, CFAP74, RP11-617J18.1, SLC7A14, MTND4P30, TSPAN10, TMEM130, TFAP4, FITM2, PLPP2, C3orf70, CCDC27, CPT1C,
GTF2IRD1, PCDHB1, RIMS2, SH2D3A, FBXO27, ATP6V0D2, IQANK1, PRKN, A1BG, Z97634.3, RSPH10B, ZNF713, RP1-296G17.3, SCIN, TLCD2, CFAP221, ZNF969P, RNF207, RSPH10B2, CHRNB4, STMND1, LGI1, SLC1A6, ARHGEF4, KIR3DX1,
PRR27, PRELP, TRPV3, RP11-382D8.5, TYRO3, RERG, SCRG1, KLC3, STRA6, MARVELD3, KSR2, RP11-229P13.2, ACOXL, ZNF793, RP11-286N22.8, TMC7, DNAL1, GHR, FFAR2, SLC51A, FRMPD1, IYD, KCNK3, RP11-597G23.1, STAC2,
ZBTB8B, DSG3, CCDC40, CELA2A, C2orf92, DENND2C, HERC2P8, RP11-58E21.1, FBLIM1, ADAMTS4, TMEM191C, SYP, ASGR1, AP4S1, KIRREL3, CCNB3P1, ZNF483, PRSS27, CTC-543D15.1, RP11-231P20.2, MOCS3, KCNJ5, ZFP14, EML1, FBXO48,
AC110926.4, PGBD5, HERC2P5, LRRC74B, PCDHGA8, FUT2, RP5-961K14.2, SVOP, GPR83, KCTD19, ZDHHC8BP, MYO15A, ONECUT3, MDS2, OPA3, HSPA4L, PCDHA9, HMGB1P39, BMPR1A, GTF2IRD2, RPLP0P2, RP11-44F14.1, CYP2B7P, WTIP, HES2,
SPIRE2, CATSPERG, LRRC74BNL, GALR1, SEC14L6, SCN3B, TNNT2, SLC30A2, ELF5, C5AR2, CYP4F8, BSND, VSTM4, ATCAY, ASB18, TTC22, GREB1, UQCRHL, ZNF774, TRMT10B, CIBAR1P2, NANOG, NRXN3, SRGAP3, BNIP3P28,
GTF2IP7, PTK6, BCAS4, ABCB5, BNIP3P37, TTLL9, RBM22P2, NMNAT1, RP11-484L7.1, DDX25, NPHP1, TTC16, CFTR, OTUD7B, CORIN, AKR1D1, CHST5, CCDC198, MANSC1, PKD1L2, FLJ42102, MGAT4C, WDR31, ITIH5, RPS3AP26,
GJC1, ZBTB8A, PPP1R13L, ZNF716, SLC1A2, PCDHA10, SLC19A4P, OTUD6A, DNAH7, SLC36A2, RP1-34L19.1, TMEM78, OPRD1, SLC47A1, EYS, RBFOX3, DISP2, ZNF674, RP11-680E19.1, DFFB, CYP1A2, INKA2, FFAR4, PLXDC1, FAM227A,
PROSER3, CYP3A43, RFTN2, LEP, DOCK8-AS1, COLEC12, HCAR1, MAPT, ZNF556, CYP17A1, MIR9-1HG, SPATA6L, ARPIN, LHFPL5, MACROD2, FLT3LG, TRIM73, SLC25A45, RPS3AP5, MORN3, PROM2, CA14, FGD5P1, PTPN3, EFCAB12,
CDKL5, AS3MT, DAPK2, ALDH1L1, CX3CL1, TINAGL1, ALDH8A1, FGFR2, CAMK2B, COL27A1, ANKS4B, GALNT16, RP11-307A17.2, GIPR, ODAPH, MRPS17P1, HRG, ACBD7, SLC24A2, CEP126, SLC25A16, FBXW10, PDP2, KB-1980E6.2, PCDHA5,
RP13-130D24.1, CHDH, KCNH6, GPLD1, XKR4, AARD, RP5-1193P9.2, CTB-147N14.7, IGHVII-62-1, RP11-17E15.1, RP11-529J17.5, FXYD6P3, RP11-627K11.5, AC005042.1, AC006499.9, AC007322.5, AC008622.1, AC008641.1, AC011380.1, AC012363.1, AC016734.1, AC018902.1, AC022210.1, AC026449.1, AC055866.1
